# CUUCUUC

Organism: Homo sapiens
Source: miEAA, miRBase Seed family mature

microRNAs (1):
hsa-miR-4778-3p
